Disease: skin melanoma
Species: Mus musculus
Database: Rat Genome Database disease ontology annotations
Description: A skin cancer that has material basis in melanocytes.
Identifier: DOID:8923
Synonyms: cutaneous malignant melanoma; cutaneous melanoma; hereditary dysplastic nevus syndrome; malignant melanoma of skin
Parent terms: is a melanoma; is a skin cancer
Child terms with annotated genes: spitzoid melanoma (1); familial melanoma (13)
Evidence codes: IAGP association of genotype and phenotype; ISO sequence orthology

Genes annotated directly (54):
- Aff4 (AF4/FMR2 family, member 4): disease progression, ISO PMID:33417923
- Agt (angiotensinogen): ISO PMID:19394758
- Arhgap44 (Rho GTPase activating protein 44): severity, ISO PMID:28510328
- Bap1 (Brca1 associated protein 1): ISO from CTD PMID:25231345
- Birc2 (baculoviral IAP repeat-containing 2): exacerbates, ISO PMID:31964418
- Braf (B-Raf proto-oncogene, serine/threonine kinase): ISO from CTD; ISO from ClinVar PMID:24446311
- Brca2 (breast cancer 2, early onset): ISO from ClinVar PMID:15145354 | disease progression, ISO PMID:25243787
- Ccl2 (C-C motif chemokine ligand 2): disease progression, ISO PMID:17169533
- Cd40 (CD40 antigen): disease progression, ISO PMID:8952530
- Cdk4 (cyclin dependent kinase 4): ISO from CTD; ISO from ClinVar PMID:11756559
- Cdkn2a (cyclin dependent kinase inhibitor 2A): ISO PMID:10338331; ISO from ClinVar PMID:10491434; ISO PMID:20653773; 1 more
- Chaf1b (chromatin assembly factor 1, subunit B): severity, ISO PMID:20178651
- Chek2 (checkpoint kinase 2): ISO from ClinVar PMID:10617473
- Cnr1 (cannabinoid receptor 1): ISO from CTD PMID:28131817
- Creb1 (cAMP responsive element binding protein 1): ISO from CTD PMID:29179997
- Ctcf (CCCTC-binding factor): ISO PMID:27974201
- Ctnnb1 (catenin beta 1): ISO from ClinVar PMID:10192393
- Ddr1 (discoidin domain receptor family, member 1): severity, ISO PMID:31271515 | treatment, ISO PMID:31271515
- Dnmt3b (DNA methyltransferase 3B): disease progression, ISO PMID:21081840
- Eml1 (echinoderm microtubule associated protein like 1): disease progression, ISO PMID:34249459
- Fanca (Fanconi anemia, complementation group A): disease progression, ISO PMID:25243787
- Fancd2 (Fanconi anemia, complementation group D2): ISO PMID:21697891
- Fbxw7 (F-box and WD-40 domain protein 7): ISO from ClinVar PMID:25741868
- Gpx1 (glutathione peroxidase 1): ISO PMID:29535818
- Grm1 (glutamate receptor, metabotropic 1): IAGP from MouseDO
- Gstm1 (glutathione S-transferase, mu 1): susceptibility, ISO PMID:11352862
- Gstt1 (glutathione S-transferase, theta 1): susceptibility, ISO PMID:11352862
- Hif1a (hypoxia inducible factor 1, alpha subunit): ISO PMID:19558170
- Icam1 (intercellular adhesion molecule 1): disease progression, ISO PMID:16313300
- Idh1 (isocitrate dehydrogenase 1 (NADP+), soluble): ISO from ClinVar PMID:18772396
- Jmjd6 (jumonji domain containing 6): ISO from CTD PMID:30619488
- Lrrc56 (leucine rich repeat containing 56): ISO from ClinVar PMID:11150980
- Mc1r (melanocortin 1 receptor): ISO from CTD
- Mir21a (microRNA 21a): disease progression, ISO PMID:26150475
- Mitf (melanogenesis associated transcription factor): ISO from ClinVar PMID:10578055; ISO from CTD PMID:22012259
- Mmp1a (matrix metallopeptidase 1a (interstitial collagenase)): ISO PMID:20655738 | disease progression, ISO PMID:22198560
- Mmp1b (matrix metallopeptidase 1b (interstitial collagenase)): ISO PMID:20655738 | disease progression, ISO PMID:22198560
- Mmp2 (matrix metallopeptidase 2): ISO PMID:12404291; ISO PMID:20966734 | severity, ISO PMID:18251742
- Mmp9 (matrix metallopeptidase 9): ISO PMID:12404291 | disease progression, ISO PMID:17346338
- mt-Th (tRNA histidine, mitochondrial): ISO from ClinVar PMID:31965079
- Naip2 (NLR family, apoptosis inhibitory protein 2): exacerbates, ISO PMID:31964418
- Oca2 (oculocutaneous albinism II): susceptibility, ISO PMID:15889046; ISO PMID:19710684; ISO PMID:24617981
- Pdcd4 (programmed cell death 4): disease progression, ISO PMID:26150475
- Pik3ca (phosphatidylinositol-4,5-bisphosphate 3-kinase catalytic subunit alpha): ISO from ClinVar PMID:15016963
- Pot1a (protection of telomeres 1A): ISO from ClinVar PMID:24686846; ISO from ClinVar PMID:28492532
- Pten (phosphatase and tensin homolog): ISO from ClinVar PMID:10866302; ISO from ClinVar PMID:1097835
- Stat3 (signal transducer and activator of transcription 3): disease progression, ISO PMID:21876460
- Stk11 (serine/threonine kinase 11): ISO from CTD; ISO from ClinVar PMID:10201537; ISO from ClinVar PMID:19340305; 1 more
- Tert (telomerase reverse transcriptase): ISO from CTD
- Trp53 (transformation related protein 53): ISO from ClinVar PMID:10064694; ISO from ClinVar PMID:27189670; ISO from ClinVar PMID:27493922; 1 more
- Trp73 (transformation related protein 73): ISO PMID:30420492
- Tyr (tyrosinase): susceptibility, ISO PMID:21906913
- Vdr (vitamin D (1,25-dihydroxyvitamin D3) receptor): susceptibility, ISO PMID:16990805
- Xrcc3 (X-ray repair complementing 3): ISO from CTD

Shown not to apply (1):
- Vdr : no association, ISO PMID:19615888; ISO PMID:22576141

Further genes annotated to more specific terms (3):
Marchf9, Nras, Tspan31
